# neutrophil-mediated killing of fungus

Organism: Bos taurus
Source: Gene Ontology annotations
Aspect: biological process
Evidence codes: IEA electronic annotation

The directed killing of a fungal cell by a neutrophil.

Genes annotated directly (1):
- ELANE (elastase, neutrophil expressed): involved in, IEA

Identifier: GO:0070947
Synonyms: neutrophil mediated killing of fungus
Parent terms: is a neutrophil-mediated killing of symbiont cell; part of defense response to fungus
